Organism: Homo sapiens
Source: Harmonizome dataset Pathway Commons Protein-Protein Interactions
Set type: interacting protein
Association: protein-protein associations from low-throughput or high-throughput protein-protein interaction data
Measurement: association by data aggregation

Genes (34):
SAFB2 MAP1LC3B ATG16L1 FYCO1 P3H1 ZNF207 ATG10 ATG3 FLNC RBBP7 HAT1 UBC TMEM160 NCOA5 NIPSNAP2 ATG12 STK4 GABARAPL2 YLPM1 USP7 ATG5 VARS1 TBC1D2B SQSTM1 SAFB
HNRNPA2B1 ATG4B USP11 MAP1A MAP1B FBXW11 ATG7 TECPR1 GABARAP

Set: MAP1LC3B2
microtubule-associated protein 1 light chain 3 beta 2.  (NCBI Entrez Gene Database, 643246)
Link: http://www.ncbi.nlm.nih.gov/gene/643246
